# acute myeloid leukemia

Organism: Homo sapiens
Source: Harmonizome dataset KEGG Pathways
Set type: pathway
Association: protein-pathway associations from curated pathways
Measurement: association by literature curation

Clonal expansion of myeloid blasts in bone marrow, blood, and other tissue. Myeloid leukemias develop from changes in cells that normally produce NEUTROPHILS; BASOPHILS; EOSINOPHILS; and MONOCYTES. (Experimental Factor Ontology, EFO_0000222)

Genes (52):
- AKT1 (AKT serine/threonine kinase 1)
- AKT2 (AKT serine/threonine kinase 2)
- AKT3 (AKT serine/threonine kinase 3)
- ARAF (A-Raf proto-oncogene, serine/threonine kinase)
- BAD (BCL2 associated agonist of cell death)
- BRAF (B-Raf proto-oncogene, serine/threonine kinase)
- CCNA1 (cyclin A1)
- CCND1 (cyclin D1)
- CEBPA (CCAAT enhancer binding protein alpha)
- CHUK (component of inhibitor of nuclear factor kappa B kinase complex)
- EIF4EBP1 (eukaryotic translation initiation factor 4E binding protein 1)
- FLT3 (fms related receptor tyrosine kinase 3)
- GRB2 (growth factor receptor bound protein 2)
- HRAS (HRas proto-oncogene, GTPase)
- IKBKB (inhibitor of nuclear factor kappa B kinase subunit beta)
- IKBKG (inhibitor of nuclear factor kappa B kinase regulatory subunit gamma)
- JUP (junction plakoglobin)
- KIT (KIT proto-oncogene, receptor tyrosine kinase)
- KRAS (KRas proto-oncogene, GTPase)
- LEF1 (lymphoid enhancer binding factor 1)
- MAP2K1 (mitogen-activated protein kinase kinase 1)
- MAP2K2 (mitogen-activated protein kinase kinase 2)
- MAPK1 (mitogen-activated protein kinase 1)
- MAPK3 (mitogen-activated protein kinase 3)
- MYC (MYC proto-oncogene, bHLH transcription factor)
- NFKB1 (nuclear factor kappa B subunit 1)
- NFKB2 (nuclear factor kappa B subunit 2)
- NRAS (NRAS proto-oncogene, GTPase)
- PIK3CA (phosphatidylinositol-4,5-bisphosphate 3-kinase catalytic subunit alpha)
- PIK3CB (phosphatidylinositol-4,5-bisphosphate 3-kinase catalytic subunit beta)
- PIK3CD (phosphatidylinositol-4,5-bisphosphate 3-kinase catalytic subunit delta)
- PIK3CG (phosphatidylinositol-4,5-bisphosphate 3-kinase catalytic subunit gamma)
- PIM1 (Pim-1 proto-oncogene, serine/threonine kinase)
- PIM2 (Pim-2 proto-oncogene, serine/threonine kinase)
- PML (PML nuclear body scaffold)
- PPARD (peroxisome proliferator activated receptor delta)
- RAF1 (Raf-1 proto-oncogene, serine/threonine kinase)
- RARA (retinoic acid receptor alpha)
- RELA (RELA proto-oncogene, NF-kB subunit)
- RPS6KB1 (ribosomal protein S6 kinase B1)
- RPS6KB2 (ribosomal protein S6 kinase B2)
- RUNX1 (RUNX family transcription factor 1)
- RUNX1T1 (RUNX1 partner transcriptional co-repressor 1)
- SOS1 (SOS Ras/Rac guanine nucleotide exchange factor 1)
- SOS2 (SOS Ras/Rho guanine nucleotide exchange factor 2)
- SPI1 (Spi-1 proto-oncogene)
- STAT3 (signal transducer and activator of transcription 3)
- STAT5A (signal transducer and activator of transcription 5A)
- TCF7 (transcription factor 7)
- TCF7L1 (transcription factor 7 like 1)
- TCF7L2 (transcription factor 7 like 2)
- ZBTB16 (zinc finger and BTB domain containing 16)

Link: http://www.genome.jp/kegg/pathway/hsa/hsa05221.html
